Organism: Mus musculus
Source: miEAA, GO Annotations indirect mature

microRNAs (12):
- mmu-miR-5133
- mmu-miR-28c
- mmu-miR-5114
- mmu-miR-28b
- mmu-miR-129-1-3p
- mmu-miR-3475-3p
- mmu-miR-5125
- mmu-miR-3064-5p
- mmu-miR-3110-5p
- mmu-miR-3085-3p
- mmu-miR-129-2-3p
- mmu-miR-3470b

microRNA set: de novo centriole assembly involved in multi-ciliated epithelial cell differentiation (GO:0098535)
